microRNA set: bone morphogenesis
Species: Homo sapiens
Database: miEAA, miRPathDB GO Biological process mature

microRNAs (13):
hsa-miR-210-3p, hsa-miR-497-5p, hsa-miR-103a-3p, hsa-miR-22-3p, hsa-miR-214-3p, hsa-miR-4693-5p, hsa-miR-205-5p, hsa-miR-200c-3p, hsa-miR-133b, hsa-miR-199a-5p, hsa-miR-34c-5p, hsa-miR-29b-3p, hsa-miR-200b-3p
